macromolecule catabolic process (GO:0009057)
Caenorhabditis elegans, WormEnrichr library GO Biological Process 2018

Set type: genes annotated to a Gene Ontology biological process

Genes (10):
atg-18, atg-7, bec-1, ced-3, D2030.2, K07A3.3, mvb-12, tsg-101, vps-28, vps-37
